Disease: limited scleroderma
Species: Mus musculus
Database: Rat Genome Database disease ontology annotations
Description: The least progressive form of SYSTEMIC SCLERODERMA with skin thickening restricted to the face, neck and areas distal to the elbows and/or knees, sparing the trunk. The CREST SYNDROME is a form of limited scleroderma.
Identifier: DOID:1577
Synonyms: limited cutaneous systemic sclerosis; limited systemic scleroderma; limited systemic sclerodermas; limited systemic sclerosis
Parent terms: is a systemic scleroderma
Child terms with annotated genes: CREST syndrome (2)
Evidence codes: IEP expression pattern; IMP mutant phenotype; ISO sequence orthology

Genes annotated directly (13):
- Ccr2 (C-C motif chemokine receptor 2): IEP PMID:12925209
- Jak2 (Janus kinase 2): ISO PMID:20808962
- Fas (Fas cell surface death receptor): IMP PMID:17102953
- Serpine1 (serine (or cysteine) peptidase inhibitor, clade E, member 1): IEP PMID:15730388
- Fasl (Fas ligand): IMP PMID:17102953
- Ccl2 (C-C motif chemokine ligand 2): IEP PMID:12925209; IMP PMID:12925209
- Il2 (interleukin 2): susceptibility, ISO PMID:17444587
- Cav1 (caveolin 1, caveolae protein): susceptibility, ISO PMID:22402147
- Tap2 (transporter 2, ATP-binding cassette, sub-family B (MDR/TAP)): susceptibility, ISO PMID:16112028
- Pgf (placental growth factor): ISO PMID:22461185
- Top2a (topoisomerase (DNA) II alpha): ISO PMID:16180014
- Kdr (kinase insert domain protein receptor): ISO PMID:19886888
- Stat4 (signal transducer and activator of transcription 4): susceptibility, ISO PMID:19286670; ISO PMID:23755762

Shown not to apply (2):
- Cav1 : no association, ISO PMID:22402147
- Stat4 : no association, ISO PMID:23755762

Further genes annotated to more specific terms (2):
- Cenpc1 (centromere protein C1)
- Fbn1 (fibrillin 1)
